Curated Gene Ontology annotations of one organism
Evidence codes: IDA direct assay; ISS sequence or structural similarity

alkaloid biosynthetic process (biological process, GO:0009821)
- PUN1 (Acyltransferase Pun1): involved in, ISS PMID:29372506; involved in, ISS PMID:15918882
- VAMT (Vanillin aminotransferase): involved in, IDA PMID:24712445

aminoacyltransferase activity (molecular function, GO:0016755)
- PUN1: enables, ISS PMID:29372506; enables, ISS PMID:15918882

endochitinase activity (molecular function, GO:0008843)
- P86082 (Endochitinase 2): enables, ISS
- P86081 (Endochitinase 1): enables, ISS

pectinesterase activity (molecular function, GO:0030599)
- P86085 (Pectinesterase): enables, ISS

transaminase activity (molecular function, GO:0008483)
- VAMT: enables, IDA PMID:24712445

Organism: Capsicum chinense
